Transcription factor: Zfp9 (zinc finger protein 9)
Species: Mus musculus
Database: DoRothEA, low-confidence levels D and E
Confidence scale: A (highest, curated) to E (lowest, predicted from motifs or co-expression)

Confidence E, positive mode of regulation (820):
Sack1g, Dip2c, Dtwd1, H2az2, Dstn, Hmga1, Crtc3, Npr2, Arpc5l, Rab2a, Dnajc6, Acvr2a, Usp33, Rgs7bp, B4gat1, Klhl23, Hlf, Ttll7, Lgalsl, Tmem263, Lims2, Pcdhb9, Tdpoz8, Spopfm3, Bltp1,
Pde3a, Ptk2, Trpc1, Mitf, Agtpbp1, Bloc1s6, Oxr1, Inpp5b, Lrrc17, Ank2, Adarb1, Arid4a, Aass, Mllt10, Cnrip1, Ap1s2, Senp7, Magi2, Zfy1, Pnma1, Zc3h7a, Moap1, Bhlhb9, Bex4, Yaf2,
Habp4, Esyt2, Clcn4, Pbld2, Eid1, Tmem170b, Ccdc82, Mark1, Cdcp1, Smarca1, Spag9, Hgsnat, Dkk3, Tdpoz6, Ccpg1, Nap1l5, Gpx7, Slc25a39, Pabpc5, Tdpoz1, Apbb2, Dhx35, Nr3c2, Zfp990, Prepl,
Lancl1, Zcrb1, Taf9b, Tmem47, Ube3a, Hdac9, Ccdc88a, Clip3, Tead1, Atp6v1c1, Epm2a, Slc52a2, Steap2, Dnajc10, Cant1, Dcp1b, Zscan18, Prkab2, Uaca, Adat3, Rab6a, Prelid1, Akt3, Ppp2r5c, Pias2,
Alg9, Adam22, Scn7a, Ptpn12, Bmerb1, Cnksr2, Plcb1, Gpc4, Zfp354c, Nbea, Pard3b, Ube2e2, Zfp984, Rnf180, Rttn, Pygo1, Lrch2, Plekha3, Dok6, Reck, Pcyox1l, Timm13, Tnfsf12, Tmem106b, Ndfip1,
Mpp2, Ankra2, Orc3, Smim19, Hykk, Zfp979, Sec22c, Nr3c1, Camk2g, Osgin2, Bbs4, Letm1, Tenm1, Phtf2, Eps15, Ddhd2, Ift81, Cped1, Tasp1, Clcc1, Kifap3, Ctso, Tst, Klhl42, Dnal1,
Angpt1, Zfp943, Add1, Zfp989, Mbd5, Spopfm2, Faxc, Aph1b, Zfp449, Kif3a, Ptbp2, Ccdc50, Plagl2, Arhgef17, Tdpoz4, Arb2a, Wdr17, Ppp1ca, Fmr1, Slc25a46, Zfp980, Lrch3, Slc61a1, Cdadc1, Nucks1,
Gnpda2, Tlcd4, Zfp639, Tub, Bclaf3, Dtx3, Mpdu1, Micu3, Prkci, Kcnq4, Tmem102, Dop1a, Lonrf1, Ddx59, Itga1, Spag16, Ubr1, Usp11, Klf12, Fam120c, Asxl3, Ddx50, Rnf38, Ube2q2, Nek1,
Tspyl2, Nek7, Rps6ka1, Trim37, Mettl14, Bmpr1a, Zc3h12b, Ppp3cb, Crtap, Fto, Vma22, Dync1i1, Fam76b, Rfxap, Arnt2, Pipox, Tecta, Zfp947, Zfp988, Cgrrf1, Ldlrad4, Uggt2, Ehbp1, Cybrd1, Ociad1,
Ifi44l, Tdpoz5, B3galnt1, Myo9a, Cc2d2a, Lrrc49, Zfp993, Sgtb, Fam229b, Adh5, Alg3, Prnp, Dnajb14, Slc8a1, Cln5, Slc27a4, Luc7l2, Lnp1, Slc9a6, Bbs2, Zbtb41, Col4a5, Lyrm9, Eny2, Dzip1,
Rragb, Zfp451, Lrrc40, Ginm1, Atf2, Zfp942, Obsl1, Cdc42bpa, Jakmip3, Cpe, Dmd, Pbx3, Mbtps2, Ro60, Rfx3, Rabep1, Rhoq, Zc2hc1a, Tdpoz3, Zbtb10, Fat4, Zfp946, Zfp534, Ift52, Cox11,
Cand2, Cald1, Miga1, Fgf2, Ndufa5, Fer, Zmym6, Pkd2, Sdc2, Eci3, Zfp532, Pgap6, Zfp28, Dixdc1, Arhgap6, Sgcd, C2cd5, Elovl1, Xpa, Lin52, Rabgap1l, Fam13b, Rcn2, Fndc3a, Sfn,
Klhdc1, Fhip2a, Casc3, Septin10, Rfc1, Cep85l, Usp51, Prdm5, Rnf115, Irag1, Ift54, Mrpl14, Dcbld2, Ttll12, Ppp1r9a, Akr1a1, Tbcel, Npas3, Nap1l3, Ssbp2, Setbp1, Amph, Vamp8, Stat5b, Slc50a1,
Gale, Zfp991, Lrch1, Map4k5, Nhlrc3, Cops8, Zfy2, Fancm, Fxyd6, Hmgb1, Ccdc92, Cd81, Ccdc149, Vps36, Fkbp7, Ttc7b, Sacs, Cep20, Rab11fip2, Trappc6b, Lrrc34, Lca5, Tdpoz9, Angel2, Zfp945,
Epc1, Psip1, Svip, Prkg1, Hsf2, Ppp1r12a, Prkaa1, Fam8a1, Chic1, Tdpoz7, Mpp1, Vps13c, Armc1, Cep112, Rabgap1, Serinc1, Tdpoz2, Eif5a2, Dnajc27, Zmynd11, Prex2, Ttc28, Cnbp, Sec23a, Shld2,
Akap6, Slc25a32, Pot1a, Crbn, Map6, Acadsb, Zfp583, Dot1l, Sgce, Uvrag, Ankrd44, Arhgef9, Bbof1, Fra10ac1, Plcl2, Dhfr, Ufl1, Abraxas1, Rhobtb1, Arln, Zfp566, Hectd2, Emc2, Nek3, Mark2,
B4galt6, Rsrc1, Zfp251, Mecp2, Chm, Scamp2, Klhl20, Mapk9, Rad17, Apex2, Zfp987, Clip4, Zfp820, Tmed9, Armcx4, Ufsp2, Sspn, Plekhj1, Pgm5, Bex6, Garnl3, Vps54, Tor1aip1, Gjc1, Tlk1,
Prkd3, Slc30a9, Ppm1a, Spart, Zfp74, Wdr7, Atad1, Leprot, Gulp1, Aph1c, Arhgap10, Niban2, Pbx1, Rbpms, Slc25a36, Insig2, Mff, Ubr3, Fam171b, Arl3, 2510002D24Rik, Tomm20, Saxo6, Il6st, Zdhhc17,
Zfp985, Rnf146, Marf1, Cnst, Gpr173, Syne1, Tns2, Foxj2, Rab12, Myo5a, Alg10, Dmgdh, Rbsn, Pex1, Cplane1, Letmd1, Syf2, Cd99l2, Trim23, Reep1, Cep170, Clasp2, Ero1b, Qtman, Capn1,
Pds5b, Atp7a, Pdgfc, Smad5, Zfp760, Arhgap18, Pdlim7, Fry, Map7d3, Rev3l, Slc26a10, Iah1, Gpm6b, Tmx4, Trappc11, Eif4e3, Sbf2, Pcdhb5, Spata7, Runx1t1, Dpp8, Klf16, Prkag2, Slc25a12, Vamp4,
Pnma8a, Paqr3, Enah, Chmp3, Fsd1l, Stk33, Pip4p2, Cep120, Tacc1, Plcl1, Peg3, Alkbh8, Hace1, Syt11, Tmx3, Eno2, Shoc2, Necab1, Ulk2, Cyp2u1, Zfp280d, Lypla2, Map4k3, Arhgap20, Aprt,
Mef2c, Rhod, Bnc2, Cds2, Fbxl7, Vdac1, Cfl2, Amn1, Brwd1, Tceal1, Cep44, Ttc21b, Arhgef25, Dlg2, Pten, Parp2, Fbxo3, Pcdhb17, Arhgap12, Nfyb, Dzip3, Dennd5a, Ncoa1, Pafah1b1, Gpr155,
Ppp1r12b, Tars3, Csrp1, Katnal1, Ostm1, Rcor3, Tsnax, Akap7, Zfp992, Top2b, Fbxl17, Dnm1l, Kank2, Pot1b, Carf, Lrrcc1, 6430571L13Rik, Rnaseh2b, Csgalnact2, Septin7, Zc3h6, Lbr, Prdm8, Wdr47, Traf5,
Mindy3, Akap11, Zkscan8, Pgr, Gcc2, Cacnb2, Ppp4c, Pcnp, F8, Eci2, Pcdhb7, Mroh8, Ttc32, Ift74, Il17rd, Txndc17, Ryk, Sh3bgrl, Iqsec1, Sestd1, Rbm43, Wdr35, Rab9b, Zfp78, Msrb3,
Jam3, Hfm1, Rbm47, Ghr, Zeb1, Dpy19l2, Tufm, Ids, Ubald2, Cep126, Gpr26, Map9, BC004004, Mtx3, Rimklb, Pigk, Myef2, Adgrb3, Rassf8, Rcan2, Tnrc6c, Zwilch, Iscu, Rufy2, Itih5,
Dennd6a, Slc25a40, Esd, Fam204a, Sgcb, Rbfox2, Oscp1, Nkiras1, Nipsnap2, Pou6f1, Kcnip4, Pam, Armcx1, Marveld1, Cryzl1, Armc2, Col6a1, Rex2, Ift88, Pde8b, Nlgn1, Inpp5a, Pja2, Cul5, Osbpl9,
Sec22b, Cep57, Rbms3, Meis2, Casd1, Mpdz, Eid2b, Dbi, Ppp1r3g, P4hb, Cpeb2, Parp11, Zfp995, Reep5, Bend5, Zfpm2, Slc35a2, Fhl1, Pcdhb13, Lix1l, Pde1a, Nans, H2ax, Zfp944, Impact,
Dnaaf9, Negr1, Spopfm1, Cep57l1, Speg, Rab33b, Zfp981, Inpp5f, Tatdn3, Kif13a, Pde5a, Zbtb4, 4833439L19Rik, Pgbd1, Prkaa2, Meaf6, Zkscan17, Hmga1b, Ethe1, Wfs1, Nadk2, Scmh1, Mef2a, Vamp3, Nxpe3,
Txndc15, Slc6a16, Nfia, Robo2, Rnf11, Septin2, Eogt, Lmod1, Crebl2, Plekha5, Dync2li1, Uso1, Pbld1, Add3, Srpk2, Dgke, Naalad2, Smad4, Cdk16, Zyg11b, Tent2, Dennd5b, Arhgef6, Galnt11, Pcdhb18,
Gprasp1, Rwdd2a, Fnbp1, Pkd1, Usp13, Lman2, Polk, Rgs5, Zfp148, Fam76a, Tmem54, Terf1, Ecm2, Gopc, Meis1, Hcfc2, Usp12, Senp6, Capn15, Pcdh9, Rock1, Ppwd1, Cul4b, Dpysl2, Spin1,
Aktip, Abi2, Dnajc18, Prkn, Dcun1d4, Extl2, Etfrf1, Plaat5, Tns1, Cacna2d1, Ston1, Dctpp1, Rangap1, Adcy5, St3gal3, Cep68, Ncam1, Cog1, Cfap263, Zcwpw2, Ica1l, Cntln, Gprasp2, Polr2m, Fam184a,
Prkacb, Rbms1, Rerg, Nin, Tcea1, Wwtr1, Cbx7, Ift38, Sparcl1, Tlcd1, Secisbp2l, Cfap36, Dpy19l3, Usp25, Zfp986, Nexmif, Hif3a, Nova1, Tmem231, Aff3, Atp11c, Zdhhc15, Txndc16, BC034090, Zfp978,
Smarce1, Pcdhb19, Scamp1, Cyria, Mbnl1, Tceal7, Eif5a, Zranb2, Calm2, Erlec1, Rnf217, Bace1, Zfp994, Pik3c2a, Nudt12, Usp48, Wasf3, Rasa1, Mtr, Jazf1
